Organism: Homo sapiens
Source: Harmonizome dataset HMDB Metabolites of Enzymes
Set type: metabolite
Association: protein-metabolite associations by manual literature curation
Measurement: association by literature curation

Genes (34):
- APOA1 (apolipoprotein A1)
- APOA4 (apolipoprotein A4)
- APOA5 (apolipoprotein A5)
- APOB (apolipoprotein B)
- APOC3 (apolipoprotein C3)
- APOE (apolipoprotein E)
- CD36 (CD36 molecule (CD36 blood group))
- CEL (carboxyl ester lipase)
- CES1 (carboxylesterase 1)
- CETP (cholesteryl ester transfer protein)
- CPT1A (carnitine palmitoyltransferase 1A)
- CPT1B (carnitine palmitoyltransferase 1B)
- CPT2 (carnitine palmitoyltransferase 2)
- DGAT1 (diacylglycerol O-acyltransferase 1)
- DGAT2 (diacylglycerol O-acyltransferase 2)
- LIPA (lipase A, lysosomal acid type)
- LIPC (lipase C, hepatic type)
- LIPE (lipase E, hormone sensitive type)
- LIPF (lipase F, gastric type)
- LIPG (lipase G, endothelial type)
- LPL (lipoprotein lipase)
- MGLL (monoglyceride lipase)
- MOGAT1 (monoacylglycerol O-acyltransferase 1)
- MOGAT2 (monoacylglycerol O-acyltransferase 2)
- MOGAT3 (monoacylglycerol O-acyltransferase 3)
- MTTP (microsomal triglyceride transfer protein)
- P4HB (prolyl 4-hydroxylase subunit beta)
- PLB1 (phospholipase B1)
- PNLIP (pancreatic lipase)
- PNLIPRP1 (pancreatic lipase related protein 1)
- PNLIPRP2 (pancreatic lipase related protein 2 (gene/pseudogene))
- PNPLA3 (patatin like domain 3, 1-acylglycerol-3-phosphate O-acyltransferase)
- PNPLA4 (patatin like domain 4, phospholipase and triacylglycerol lipase)
- SLC27A1 (solute carrier family 27 member 1)

Set: TG(18:3(6Z,9Z,12Z)/22:0/20:2n6)
Link: http://www.hmdb.ca/metabolites/HMDB52916
